Organism: Mus musculus
Source: miEAA, GO Annotations indirect mature

microRNAs (31):
mmu-let-7b-5p, mmu-miR-1199-5p, mmu-miR-122-5p, mmu-miR-140-5p, mmu-miR-15a-5p, mmu-miR-181a-5p, mmu-miR-185-5p, mmu-miR-200a-3p, mmu-miR-200c-3p, mmu-miR-203-5p, mmu-miR-21a-5p, mmu-miR-26a-5p, mmu-miR-27a-3p, mmu-miR-290a-5p, mmu-miR-292a-5p, mmu-miR-297a-5p, mmu-miR-301b-3p, mmu-miR-3069-3p, mmu-miR-3095-3p, mmu-miR-324-3p, mmu-miR-340-5p, mmu-miR-370-3p, mmu-miR-378a-3p, mmu-miR-425-5p, mmu-miR-434-3p,
mmu-miR-503-5p, mmu-miR-541-5p, mmu-miR-680, mmu-miR-690, mmu-miR-692, mmu-miR-9-5p

microRNA set: ventricular compact myocardium morphogenesis (GO:0003223)
